GO term: lncRNA processing
Species: Canis lupus familiaris
Database: Gene Ontology annotations
Description: Any process involved in the conversion of one or more primary lncRNA transcripts into one or more mature lncRNA molecules.
Identifier: GO:0180035
Parent terms: is a RNA processing
Child terms with annotated genes: co-transcriptional lncRNA 3' end processing, cleavage and polyadenylation pathway (1)
Aspect: biological process
Evidence codes: IEA electronic annotation

Genes annotated directly (1):
- TMT1A (thiol methyltransferase 1A): involved in, IEA

Further genes annotated to more specific terms (1):
- ZCCHC8 (zinc finger CCHC-type containing 8)
